# positive regulation of connective tissue replacement

Organism: Homo sapiens
Source: Gene Ontology annotations
Aspect: biological process
Evidence codes: IMP mutant phenotype; ISS sequence or structural similarity

Any process that activates or increases the frequency, rate or extent of connective tissue replacement.

Genes annotated directly (10):
- MIR15B (microRNA 15b): involved in, ISS (occurs in heart; part of cellular response to hypoxia)
- MIR16-1 (microRNA 16-1): involved in, ISS (occurs in heart; part of cellular response to hypoxia)
- MIR195 (microRNA 195): involved in, ISS (occurs in heart; part of cellular response to hypoxia)
- MIR199A1 (microRNA 199a-1): involved in, ISS (part of cellular response to stress; occurs in heart)
- MIR214 (microRNA 214): involved in, ISS (part of cellular response to stress); ISS (occurs in nephron tubule)
- MIR34A (microRNA 34a): involved in, ISS (part of cellular response to stress; occurs in heart; part of vascular wound healing)
- MIR34B (microRNA 34b): involved in, ISS (part of cellular response to stress; occurs in heart; part of vascular wound healing)
- MIR34C (microRNA 34c): involved in, ISS (part of cellular response to stress; occurs in heart; part of vascular wound healing)
- ROCK1 (Rho associated coiled-coil containing protein kinase 1): involved in, IMP (occurs in heart; occurs in fibroblast of cardiac tissue; part of regulation of angiotensin-activated signaling pathway) PMID:28679962
- ROCK2 (Rho associated coiled-coil containing protein kinase 2): involved in, ISS (occurs in heart; occurs in fibroblast of cardiac tissue; part of regulation of angiotensin-activated signaling pathway); ISS (occurs in fibroblast of cardiac tissue; part of response to transforming growth factor beta)

Complexes and other annotated entities (1):
- hsa-miR-155-5p: acts upstream of, ISS (occurs in heart); ISS (part of heart process; part of cellular response to stress; occurs in fibroblast of cardiac tissue; part of heart process; part of cellular response to stress)

Further genes annotated to more specific terms (1):
MIR17

Identifier: GO:1905205
Synonyms: up regulation of connective tissue replacement; up-regulation of connective tissue replacement; upregulation of connective tissue replacement
Parent terms: is a positive regulation of tissue remodeling; is a regulation of connective tissue replacement
Regulates: positively regulates connective tissue replacement
Child terms with annotated genes: positive regulation of connective tissue replacement involved in inflammatory response wound healing (1)
